# quinone catabolic process

Organism: Canis lupus familiaris
Source: Gene Ontology annotations
Aspect: biological process
Evidence codes: IEA electronic annotation

The chemical reactions and pathways resulting in the breakdown of quinone.

Genes annotated directly (1):
- NQO2 (N-ribosyldihydronicotinamide:quinone dehydrogenase 2): involved in, IEA

Identifier: GO:1901662
Synonyms: quinone breakdown; quinone catabolism; quinone degradation
Parent terms: is a ketone catabolic process; is a quinone metabolic process
